Organism: Rattus norvegicus
Source: Reactome, Enrichment Map gene sets
Note: members projected from human orthologs

Genes (10):
Cga, Dio1, Dio2, Dio3, Duox1, Duox2, Iyd, Slc5a5, Tpo, Tshb

Pathway: Thyroxine biosynthesis
Identifier: 10185149
